# oligoasthenoteratozoospermia

Organism: Drosophila melanogaster
Source: Alliance of Genome Resources disease annotations
Evidence codes: IEA electronic annotation

A form of male infertility that is characterized by a combination of low number or oligozoospermia, poor motility or asthenozoospermia, and abnormal shape or teratozoospermia of sperms. OAT is the most common cause of male subfertility.

Associated genes (11):
- bigmax (bigmax): implicated via orthology, IEA based on Mlx (Mmu)
- CG30268 (uncharacterized protein): implicated via orthology, IEA based on Cfap61 (Mmu)
- CG30275 (uncharacterized protein): implicated via orthology, IEA based on Cfap61 (Mmu)
- CG5882 (uncharacterized protein): implicated via orthology, IEA based on Cfap58 (Mmu)
- CG6059 (uncharacterized protein): implicated via orthology, IEA based on Cfap58 (Mmu)
- CG6614 (uncharacterized protein): implicated via orthology, IEA based on Cfap70 (Mmu)
- CG8613 (uncharacterized protein): implicated via orthology, IEA based on Spata20 (Mmu)
- drongo (drongo): implicated via orthology, IEA based on Agfg1 (Mmu)
- ORY (Occludin-Related Y): implicated via orthology, IEA based on Cfap58 (Mmu)
- Poc1 (Proteome of centrioles 1): implicated via orthology, IEA based on Poc1b (Mmu)
- Pp4-19C (Protein phosphatase 19C): implicated via orthology, IEA based on Ppp4c (Mmu)

Identifier: DOID:0070311
Synonyms: OAT; oligoasthenoteratospermia; oligoasthenoteratozoospermias
Parent terms: is a oligospermia; is a Asthenozoospermia; is a Teratozoospermia
